Organism: Homo sapiens
Source: Harmonizome dataset CCLE Cell Line Gene Mutation Profiles
Set type: cell line
Association: gene-cell line associations by mutation of gene in cell line
Measurement: gene mutation by hybrid capture sequencing

Genes (101):
AAK1 ABCA3 ACVR1B ADAM28 ADAMTS20 AKAP6 AKAP9 ALPK1 ALS2 AMER1 ASPH AURKC BMP4 CACNB2 CD40 CDK11B CHD8 CHIC2 CHRNA5 CLTCL1 CNTN1 CNTRL CYP1B1 CYP27B1 DDR2
DGKB EGF EPHA6 EPHB4 ETV4 ETV5 EXT1 FBXO43 FLI1 FLT4 FN1 FNBP1 GRIA3 HCK HERC2 HIF1A ILK ITGB4 ITPR2 KAT6A KIT KLK7 KMT2C KPNA5 KRAS
LAMA1 LATS2 LRP1B MAP2K1 MAP3K1 MAP3K14 MCL1 MERTK MSH3 MTOR MYLK MYLK3 NCAM1 NCAPD3 NCOA2 NF2 NOVA1 NPRL2 NR1H2 NR1H3 OLFM4 PAX3 PAXIP1 PDE4DIP PGR
PIK3C2A PIK3C2B PML PRKD3 PRKDC RECQL4 RPS6KB1 SLC6A8 SMG1 SPTAN1 SRMS STAC2 STAT5A STK31 SULF1 TLK1 TMEM123 TNFRSF18 TOP2B TP53 TP63 TRIP11 TRPS1 TTN ULK2
VEGFC

Gene set: SNU410
cell line derived from pancreas (Cancer Cell Line Encyclopedia)
